# hyperlipidemia

Organism: Homo sapiens
Source: Harmonizome dataset HPO Gene-Disease Associations
Set type: phenotype
Association: gene-phenotype associations by mapping disease genes to disease phenotypes
Measurement: association by data aggregation

Abnormally high level of lipids in blood.. Conditions with excess LIPIDS in the blood. (Experimental Factor Ontology, EFO_0003774)

Genes (42):
- ACTN4 (actinin alpha 4)
- AGL (amylo-alpha-1,6-glucosidase and 4-alpha-glucanotransferase)
- AGPAT2 (1-acylglycerol-3-phosphate O-acyltransferase 2)
- ALMS1 (ALMS1 centrosome and basal body associated protein)
- APOC2 (apolipoprotein C2)
- APOE (apolipoprotein E)
- BSCL2 (BSCL2 lipid droplet biogenesis associated, seipin)
- CAV1 (caveolin 1)
- CAVIN1 (caveolae associated protein 1)
- CIDEC (cell death inducing DFFA like effector c)
- CPT1A (carnitine palmitoyltransferase 1A)
- DCAF17 (DDB1 and CUL4 associated factor 17)
- DGAT1 (diacylglycerol O-acyltransferase 1)
- FECH (ferrochelatase)
- G6PC1 (glucose-6-phosphatase catalytic subunit 1)
- GK (glycerol kinase)
- JAG1 (jagged canonical Notch ligand 1)
- LCAT (lecithin-cholesterol acyltransferase)
- LMNA (lamin A/C)
- LPL (lipoprotein lipase)
- NPHS1 (NPHS1 adhesion molecule, nephrin)
- NPHS2 (NPHS2 stomatin family member, podocin)
- PHKA2 (phosphorylase kinase regulatory subunit alpha 2)
- PHKG2 (phosphorylase kinase catalytic subunit gamma 2)
- PLIN1 (perilipin 1)
- PNPLA2 (patatin like domain 2, triacylglycerol lipase)
- POLD1 (DNA polymerase delta 1, catalytic subunit)
- PPARG (peroxisome proliferator activated receptor gamma)
- PPP1R3A (protein phosphatase 1 regulatory subunit 3A)
- PRF1 (perforin 1)
- PSMB8 (proteasome 20S subunit beta 8)
- RAI1 (retinoic acid induced 1)
- SLC25A13 (solute carrier family 25 member 13)
- SLC37A4 (solute carrier family 37 member 4)
- SMPD1 (sphingomyelin phosphodiesterase 1)
- STX11 (syntaxin 11)
- STXBP2 (syntaxin binding protein 2)
- TFG (trafficking from ER to golgi regulator)
- TTPA (alpha tocopherol transfer protein)
- UNC13D (unc-13 homolog D)
- XIAP (X-linked inhibitor of apoptosis)
- ZMPSTE24 (zinc metallopeptidase STE24)

Link: http://compbio.charite.de/hpoweb/showterm?id=HP:0003077
